epithelial cell differentiation
Macaca mulatta, Gene Ontology annotations

The process in which a relatively unspecialized cell acquires specialized features of an epithelial cell, any of the cells making up an epithelium.

Identifier: GO:0030855
Parent terms: is a cell differentiation; part of epithelium development
Child terms with annotated genes: epithelial cell development (80); columnar/cuboidal epithelial cell differentiation (27); epidermal cell differentiation (90); polarized epithelial cell differentiation (11); leading edge cell differentiation (1); epithelial cell differentiation involved in kidney development (22); enteroendocrine cell differentiation (17); endothelial cell differentiation (48); Sertoli cell differentiation (2); granulosa cell differentiation (2); mesenchymal to epithelial transition (9); lung epithelial cell differentiation (2); mammary gland epithelial cell differentiation (6); lens fiber cell differentiation (11); hepatocyte differentiation (6); epithelial cell fate commitment (7)
Aspect: biological process
Evidence codes: IBA biological aspect of ancestor; IEA electronic annotation; ISS sequence or structural similarity

Genes annotated directly (2):
- TGFB2 (transforming growth factor beta 2): acts upstream of, ISS
- UPK2 (uroplakin 2): involved in, IBA; IEA

Genes annotated directly: involved in, IEA (37):
ACADVL, ACTL8, ALDOC, ANXA4, ANXA7, BDH2, CASP6, CDHR2, CDK1, CNN3, CPT1A, CTSB, DNPH1, EHF, EPHA2, FN3K, HNRNPH3, KRT4, LGALS3, LOC699486, NRBP1, PCNA, PGK1, PIH1D1, PTER,
SLC9A2, ST14, SULT1B1, TAGLN, TAGLN2, TOLLIP, TPP1, TST, UPK1A, UPK1B, UPK3A, VIL1

Genes annotated directly: involved in, IBA (26):
DCHS2 DLX3 FAT4 GATA6 KRT12 KRT13 KRT19 KRT20 KRT23 KRT24 KRT25 KRT26 KRT27 KRT28 KRT32 KRT33A KRT35 KRT36 KRT37 KRT39 KRT40 KRT9 LOC705939 LOC706063 LOC706173
LOC706390

Further genes annotated to more specific terms (241):
PLEC, EVPL, SPINT2, WNT5A, OVOL2, SOX9, SH3BP1, FGF8, CDX2, DAB2, TJP2, PDX1, ROBO4, NPPC, LATS1, LOC711440, PTPRO, USH2A, UGCG, KRT1, DLL1, ABCA12, IFT27, JAG2, MESP1,
PECAM1, A0A1D5QGH4, HPSE, ARX, OPHN1, SYNE4, ERCC3, KRT7, RDX, ATF4, SALL1, SIPA1L3, TXNIP, FSTL1, RILPL1, CDH2, NOTCH2, MAF, ADAM7, LOC100424162, KRT79, KRT85, WNT16, RBPJ, TGFB1,
NTF4, F7FL02, PAX6, MYO6, FZD7, CLRN2, NEUROG3, TJP1, NPR2, RAPGEF2, TPRN, POU2F3, NRG1, TGM3, TMOD1, ACTA2, LOC718942, RAPGEF3, ZNF703, PLK4, PI3, PCK2, CDH5, IRF6, NR2F2,
NEUROD1, PAX8, ACER1, LUZP1, CDH3, INSM1, BMP6, CD34, CLDN3, KDM6B, RAB25, STX2, ANKRD55, CASP3, E2F8, DEUP1, BMPR2, MYO1E, CEP152, KRT78, PNPLA1, KCTD10, ERCC2, MET, TGM1,
KRT16, NOTCH1, SIX2, BMP5, MED1, CDK6, PKP1, RUFY3, PROM1, SLC39A2, KLF15, PAX4, TJP3, IL6ST, MTSS1, MAFB, PLAAT3, ACVR1, RFX3, CSTA, KRT76, MYO9A, JAG1, RHOA, CAMSAP3,
TDRD7, RFX6, KRT74, PROX1, KRT84, CHRD, OPN3, NXPE3, MNX1, CCDC88C, DSG2, CERS3, KDF1, PDE4D, PROX2, MSN, KRT2, ACVRL1, PTK6, ASCL5, NF2, LOC697511, FOXJ1, A0A5F7ZUN3, CTNNB1,
ID2, ANXA1, CBFA2T2, PAFAH1B1, SMO, KRT73, KRT3, EDN1, IFT22, NHERF1, SMAD2, COL18A1, OVOL3, SOX18, KRT10, MAGI2, VSIG1, RAP1B, SPINK5, WHRN, NPHS2, IL17A, SRC, NFIB, NPHS1,
BMP4, KRT86, TMEM79, PLS1, MYO3B, GREM1, F11R, BCR, SLC4A7, PPP1R16B, CLIC4, RARA, ADAM9, POF1B, CDC42, ICAM1, F7FNY0, KCNQ1, WNT11, KRT80, ERBB4, RAP1A, SIX3, SOX4, BASP1,
EXPH5, ASAH1, CEP63, ZDHHC7, SCEL, CDSN, HEY2, PDE2A3, FOXB1, E2F7, KRT75, GRXCR1, EDNRA, LOC718983, GRHL2, KDR, KRT71, RAP2C, CASP14, MARVELD2, KRT82, SOX11, EZR, CUL3, MYADM,
PCK1, HDAC1, RILPL2, DSP, ROS1, GATA3, TMEM132E, SOD1, FBN1, GLI1, OVOL1, YAP1, IVL, F2RL1, RHBDF2, BFSP1
